Gene set: arginine biosynthetic process (GO:0006526)
Species: Saccharomyces cerevisiae
Database: YeastEnrichr library GO Biological Process 2018
Set type: genes annotated to a Gene Ontology biological process

Genes (11):
- ARG1 (argininosuccinate synthase)
- ARG2 (acetyl-CoA:L-glutamate N-acetyltransferase)
- ARG3 (ornithine carbamoyltransferase)
- ARG4 (argininosuccinate lyase ARG4)
- ARG5
- ARG7 (glutamate N-acetyltransferase)
- ARG8 (acetylornithine transaminase)
- CPA1 (carbamoyl-phosphate synthase (glutamine-hydrolyzing) CPA1)
- CPA2 (carbamoyl-phosphate synthase (glutamine-hydrolyzing) CPA2)
- ORT1 (Ort1p)
- URA2 (bifunctional carbamoylphosphate synthetase/aspartate transcarbamylase)
